Organism: Xenopus tropicalis
Source: Alliance of Genome Resources disease annotations
Evidence codes: IEA electronic annotation

Associated genes (1):
- bckdha (branched chain keto acid dehydrogenase E1, alpha polypeptide): implicated via orthology, IEA based on BCKDHA (Hsa)

Disease: maple syrup urine disease type IA
A maple syrup urine disease characterized by mental and physical retardation, feeding problems, and a maple syrup odor to the urine that has material basis in homozygous or compound heterozygous mutation in the BCKDHA gene, which encodes the E1-alpha subunit of the branched-chain alpha-keto acid dehydrogenase complex (BCKDC), on chromosome 19q13.
Identifier: DOID:0061203
Synonyms: BCKDHA-RELATED DISORDER; Maple Syrup Urine Disease, Intermediate, Type IA; Maple Syrup Urine Disease, Type 1A; MSUD1A
Parent terms: is a autosomal recessive disease; is a maple syrup urine disease
